Charcot-Marie-Tooth disease type 2A2A
Mus musculus, Alliance of Genome Resources disease annotations

A Charcot-Marie-Tooth disease type 2 that has material basis in heterozygous mutation in the MFN2 gene on chromosome 1p36.22.

Identifier: DOID:0110155
Synonyms: autosomal dominant axonal Charcot-Marie-Tooth disease type 2A2; autosomal dominant axonal Charcot-Marie-Tooth disease, type 2A2A; CMT2A2A
Parent terms: is a autosomal dominant disease; is a Charcot-Marie-Tooth Disease Type 2A2
Evidence codes: IEA electronic annotation; TAS traceable author statement

Associated genes (2):
- Mfn2 (mitofusin 2): implicated via orthology, IEA based on FZO1 (Sce), MFN2 (Hsa), Marf (Dme) | implicated, TAS (Tg(Mnx1-Mfn2*T105M,-EGFP)1Dcc) PMID:17959936
- Mfn1 (mitofusin 1): implicated via orthology, IEA based on FZO1 (Sce), Marf (Dme)
